Gene set: heterocycle biosynthetic process (GO:0018130)
Species: Saccharomyces cerevisiae
Database: YeastEnrichr library GO Biological Process 2018
Set type: genes annotated to a Gene Ontology biological process

Genes (21):
HIS4, HIS1, PRO1, BIO5, HIS6, PRO3, ACP1, LIP5, YHR033W, HIS7, HIS3, BIO2, HIS2, ISA1, HIS5, BNA3, ISA2, PHO2, BIO4, PRO2, BIO3
